Organism: Homo sapiens
Source: Harmonizome dataset GeneRIF Biological Term Annotations
Set type: biological term
Association: gene-biological term associations from literature-supported statements describing functions of genes
Measurement: association by literature curation

Genes (16):
- SLC17A6 (solute carrier family 17 member 6)
- ADAMTS4 (ADAM metallopeptidase with thrombospondin type 1 motif 4)
- PTGER4 (prostaglandin E receptor 4)
- BMP7 (bone morphogenetic protein 7)
- IGF1 (insulin like growth factor 1)
- ATF1 (activating transcription factor 1)
- MSX2 (msh homeobox 2)
- MMP9 (matrix metallopeptidase 9)
- NOS2 (nitric oxide synthase 2)
- TIMP1 (TIMP metallopeptidase inhibitor 1)
- PRG4 (proteoglycan 4)
- IL6 (interleukin 6)
- VEGFA (vascular endothelial growth factor A)
- EWSR1 (EWS RNA binding protein 1)
- TACR1 (tachykinin receptor 1)
- CYP27A1 (cytochrome P450 family 27 subfamily A member 1)

Set: tendons
